Organism: Mus musculus
Source: Gene Ontology annotations
Aspect: biological process
Evidence codes: IEA electronic annotation; ISO sequence orthology

Genes annotated directly (2):
- Cyp1a1 (cytochrome P450, family 1, subfamily a, polypeptide 1): involved in, IEA; ISO
- Cyp2e1 (cytochrome P450, family 2, subfamily e, polypeptide 1): involved in, IEA; ISO

Genes annotated directly: involved in, ISO (11):
- Cyp2c65 (cytochrome P450, family 2, subfamily c, polypeptide 65)
- Cyp2c68 (cytochrome P450, family 2, subfamily c, polypeptide 68)
- Cyp2c54 (cytochrome P450, family 2, subfamily c, polypeptide 54)
- Cyp2c66 (cytochrome P450, family 2, subfamily c, polypeptide 66)
- Cyp3a16 (cytochrome P450, family 3, subfamily a, polypeptide 16)
- Cyp2c40 (cytochrome P450, family 2, subfamily c, polypeptide 40)
- Cyp3a44 (cytochrome P450, family 3, subfamily a, polypeptide 44)
- Cyp2c67 (cytochrome P450, family 2, subfamily c, polypeptide 67)
- Cyp3a41a (cytochrome P450, family 3, subfamily a, polypeptide 41A)
- Cyp2c69 (cytochrome P450, family 2, subfamily c, polypeptide 69)
- Cyp3a11 (cytochrome P450, family 3, subfamily a, polypeptide 11)

GO term: lipid hydroxylation
The covalent attachment of a hydroxyl group to one or more fatty acids in a lipid.
Identifier: GO:0002933
Parent terms: is a lipid modification
